Organism: Mus musculus (genes given as human orthologs)
Source: Harmonizome dataset MPO Gene-Phenotype Associations
Set type: phenotype
Association: gene-phenotype associations from phenotyping studies of knockout mice
Measurement: association by various assays depending on phenotype

Genes (34):
- EBI3 (Epstein-Barr virus induced 3)
- MMP9 (matrix metallopeptidase 9)
- RSAD2 (radical S-adenosyl methionine domain containing 2)
- IRF1 (interferon regulatory factor 1)
- CISH (cytokine inducible SH2 containing protein)
- MAP4K3 (mitogen-activated protein kinase kinase kinase kinase 3)
- CARD11 (caspase recruitment domain family member 11)
- C3AR1 (complement C3a receptor 1)
- ICOSLG (inducible T cell costimulator ligand)
- IL13RA1 (interleukin 13 receptor subunit alpha 1)
- NFATC2IP (nuclear factor of activated T cells 2 interacting protein)
- BHLHE41 (basic helix-loop-helix family member e41)
- NDFIP1 (Nedd4 family interacting protein 1)
- POLB (DNA polymerase beta)
- TSLP (thymic stromal lymphopoietin)
- BATF (basic leucine zipper ATF-like transcription factor)
- IL13 (interleukin 13)
- IL4R (interleukin 4 receptor)
- MIR155 (microRNA 155)
- HIVEP2 (HIVEP zinc finger 2)
- TBX21 (T-box transcription factor 21)
- CHI3L1 (chitinase 3 like 1)
- RXRA (retinoid X receptor alpha)
- PTPN13 (protein tyrosine phosphatase non-receptor type 13)
- LY9 (lymphocyte antigen 9)
- SH2D1A (SH2 domain containing 1A)
- PGAP3 (post-GPI attachment to proteins phospholipase 3)
- APOE (apolipoprotein E)
- IL17RA (interleukin 17 receptor A)
- IL4 (interleukin 4)
- LAT (linker for activation of T cells)
- CLEC10A (C-type lectin domain containing 10A)
- IL1RN (interleukin 1 receptor antagonist)
- STAT6 (signal transducer and activator of transcription 6)

Set: abnormal t-helper 2 cell morphology
any structural anomaly of the type of T-helper cell whose cytokine production promotes defense against extracellular parasites and humoral immune responses typical of allergy (Mammalian Phenotype Ontology, MP_0002434)
Link: http://www.informatics.jax.org/searches/Phat.cgi?id=MP:0002434
